Organism: Homo sapiens
Source: Biocyc, Enrichment Map gene sets

Genes (1):
- GLUL (glutamate-ammonia ligase)

Pathway: glutamine biosynthesis
Identifier: GLNSYN-PWY
